viral hepatitis
Saccharomyces cerevisiae S288C, Alliance of Genome Resources disease annotations

A hepatitis that involves viral infection causing inflammation of the liver.

Identifier: DOID:1884
Synonyms: viral hepatitis with hepatic coma
Parent terms: is a hepatitis; is a viral infectious disease
Child terms with annotated genes: Human Viral Hepatitis (17)
Evidence codes: IEA electronic annotation

Associated genes (1):
- EST2 (telomerase reverse transcriptase): marker via orthology, IEA based on TERT (Hsa)

Further genes annotated to more specific terms (16):
IKS1, ALT2, STE6, GTT2, MET12, VPS1, ALT1, BNA2, ECM38, SMF2, IPL1, MET13, SMF1, SNU114, SMF3, HAM1
